H3K4me1_iPS DF 6.9
Homo sapiens, Harmonizome dataset Roadmap Epigenomics Histone Modification Site Profiles

Set type: histone modification site profile
Association: gene-histone modification site profile associations by modification of histone near gene in cell or tissue
Measurement: histone DNA-binding by ChIP-seq

Genes (2862):
ATPAF1, HPF1, PSRC1, MYBPHL, IFI35, PICALM, MTERF4, ATP5PD, TSPAN3, MIR942, CYP2U1, RGS2, EXOSC5, AMPH, RARA, STXBP1, MIR320C1, CD209, HES1, TMEM40, PSTPIP2, ZNF132, TEX22, HNMT, CCDC120,
SOX7, UQCRQ, NFATC1, CH25H, SH3PXD2A, MOBP, ODF4, MMP24, SERTAD4-AS1, ZNF583, SYCE2, OTOP1, SLC26A2, NMBR, ASPSCR1, MAPK9, ECT2L, FLT3, HSPB2-C11orf52, MAPK10, P4HA1, PLCXD1, ERG, FNBP1L, LRRC27,
STX8, DHX8, UNC119B, COL4A4, CYP2J2, GPR75, PPP1R21, CHTOP, SPTLC3, ZNF174, MREG, DND1, NPTX2, KY, SFT2D1, DAZL, FAT4, SUMO2, TXN, SYNGR4, RUNDC1, PDZD8, MYT1L, VASH1, TNFAIP8,
NIN, DNAJC18, RIMKLA, CYSRT1, NEK4, DPPA5, TGFA, TIGD6, CDADC1, SLC35F1, CASTOR3P, RAB11FIP2, DTX3, TEX10, TEX56P, NRCAM, TUBGCP5, PRKG1, BLK, MINAR1, KLK6, LAMB1, GNAI1, AP3M2, MRPL2,
SP100, CNTLN, HUNK, AOC4P, IL12A, HNRNPA0, MT1G, PRSS33, DNA2, HIRA, KCNK12, EIF4G3, KCTD11, SCN9A, MIR34C, RPH3A, KICS2, PITPNC1, TERC, PSME3IP1, TF, DUOX1, ZNF687, S100A1, FGF5,
PPIL6, ZNF77, IFT70B, TGM2, SLC7A6, PRKAR1B, ARPIN, NTNG1, SPATA18, SLC35H1, CYP26A1, CFAP44, CLTB, MIR3615, EP400P1, TMEM216, C3orf62, ATP1A2, SLCO6A1, PRPSAP1, PTPRE, ZNF700, CASP4, CHRNA9, LACC1,
KLHL42, SCP2, ZPBP2, PPCS, SLC40A1, DISC1, OLFML3, PCDH8, CORIN, COL22A1, SNORD83A, ZNF70, STON1, GLRX, EIF1B, ADGRG5, KRTAP5-7, GYG2, ARHGAP10, CCND2, NDUFA8, DDIT4L, PM20D2, EPN1, LRRK1,
SLC25A18, ACTL6B, DENND11, YWHAE, ANKRD44, ILDR1, POU4F3, HAVCR2, ZNF514, DCTN5, DGCR6L, IMMT, MIR564, NPHS1, VWA5A, NDNF, ADAMTS12, CSNK2A2, DNM3, FAS, CEP85L, SLC35A3, GUCY2C, SYDE2, MIR570,
TUSC3, MET, PEX11G, ADTRP, SLC39A10, IFNLR1, NRP1, TEX264, FBXO4, ALKBH6, ZFR2, OCIAD2, CCDC63, ZNF587, PBK, ACSS1, MIR758, HEPHL1, SDSL, CTHRC1, PRUNE2, BHLHE22, CLCN1, CR1L, NPAS2,
VTI1B, MIR1276, CD302, BMAL2, ZNF169, ATP6V0C, INPP1, E2F1, ELAPOR1, ARHGEF19, B3GNT6, GPR157, LOC100288911, TAFA4, ZNF518B, FBN2, HS6ST3, TMEM123, ZDHHC4, ENPP7, ZNF571, ALOX12, CAMK4, RNF217-AS1, CEBPG,
EFCAB13, CCSER1, CCNH, CHN2, MSX2P1, ZMYM2, SULT1A2, LIN9, MRTFB, GPR6, LOC100507564, NAP1L5, FEZF1, PPIH, FLT1, DKK1, MTFR1, LOC100507351, PLA2G7, TRIM35, STAR, HOXC13, LRRN4, BICRAL, EIF3G,
MIR184, TTTY14, TRIML1, VPS37B, HOXA13, CNNM4, DBN1, S1PR3, HESX1, HNRNPUL2, SIGIRR, NELFA, TMEFF2, MIR345, ALDH3A2, GRM6, MIR9-1HG, HACD4, CTSF, MORN5, F12, DPYSL3, BACC1, COL4A3, UBXN11,
RNF212, VPS13B, ASGR2, AAK1, RAB31, DARS1, RUNX1, GDF3, TES, YWHAH, TTC7A, TTC3, SPC24, SPRYD3, PLXNA2, MLF1, FAM120B, TPST1, MIR3651, SLBP, ARL15, PLAUR, MST1R, FAM32A, MTCL2,
GPR27, FGFBP1, CILP, HEG1, NME6, RASSF6, CXCL1, LRP8, NEUROG3, TREML2, KRTAP12-2, PADI6, TRIM44, LRRC71, EIF3K, SEC14L4, FOXR1, PRSS48, ICAM1, PPID, PDRG1, LZTR1, EPDR1, TCL1B, GLOD4,
IFI27L1, SLC10A6, PRR29, SLC6A11, TNP1, DCAF12, SH3TC2, KHNYN, CCDC88C, MIR4257, CBLN3, NDUFA6, CIMAP1A, GP9, DGKK, CXCL5, GNRHR2, KLHL26, MAD2L2, ZFP69, GRAMD1B, ARHGDIB, RBM20, CALHM3, CDAN1,
HACD3, SOX9, HMGXB3, SPAG5, TRIOBP, KCNAB1, MSL2, SNTB1, INA, FAM47E, GSDME, STK24, CDHR1, FBXL12, COPS3, ARHGEF7, SEC24A, PCSK1, PKHD1L1, CHCT1, RBP7, UCP1, FZD4, CDC27, FLVCR2,
CENPV, PRTG, GCOM1, ANO3, HARS1, CSRNP1, TSPAN17, MAN2B1, GIMAP4, ITGA11, TERB1, AK5, CHRNA7, OPN3, CDC42BPB, DBX2, LRRC38, PEAR1, CFAP45, ACSF2, ART3, EDC4, LAMA2, TIPIN, CPED1,
SACK1A, FRRS1L, CCDC185, NR6A1, NPEPL1, ZBTB3, NIPA2, AKT2, SERHL, ALPG, SYNDIG1, PRR34, NEK9, TDRKH, GTF2H5, ERMN, METTL9, ART5, CDRT15P3, SLMO2-ATP5E, DHX32, TEX55, CCDC12, PF4V1, HVCN1,
ZNF214, LOC646903, KCTD7, UBE2D4, PDE1B, SHQ1, SOHLH2, GPX7, REX1BD, LIMK2, BTG3, COMMD3, ZNF252P-AS1, POLR1E, OR2B11, CRX, TEX19, JPH2, CXCL2, PDP1, ZNF274, KRTAP3-1, NHERF1, ANKRD18DP, SLIT3,
GOLPH3, SH3RF3, PKD2L2, CEACAM7, KIAA1328, GIPC1, SCAMP1, RNF150, MIR1297, SIGLEC6, UBE2Q2P1, CNN1, GPR63, ABCC4, GINS2, CLSTN2, POU6F1, RNF4, TGDS, RASSF9, CCS, KMT5A, ZNF816-ZNF321P, TSPYL1, CEP41,
RGS22, GCH1, SUGT1P3, IQGAP2, SLFN13, IP6K1, CFAP74, CAVIN2, MIR4468, AHCY, MTFMT, CHCHD6, H2AJ, CAND2, SOX10, ZNF69, NALCN, STOM, CYP1A1, ERI2, BST2, ZFR, RARB, NPY5R, ZNF517,
LRRTM4, C15orf61, MIR3188, S100A11, PRXL2C, FAM217A, NFYB, SLC30A3, HOMER2, SCAP, ZBED4, MIR125B1, PDGFD, CD52, VPS4A, SSBP2, ASCC3, STRIP1, TIMM10B, SORD, SERAC1, ASCC2, RAP1GAP2, CCDC43, LAMTOR4,
IL5RA, L3HYPDH, CDCA7, PGM3, SPATA12, RBM42, TMEM223, MAP2K6, CYB5R2, ZBTB16, DLX5, EYA1, ST8SIA1, GALNT7, HSPD1, NKX6-1, PYDC1, PERP, AQP4-AS1, CHSY3, AVPR1B, ATAD5, DCANP1, WFDC5, GMCL2,
PENK, LRIG1, EPHA6, CXCL3, SMIM43, CDC14B, MIR4254, YTHDC2, CROCCP3, GRM2, INTS15, COL14A1, LOC643623, FBXO15, EIF4H, RNF169, ARHGEF18, NLRP12, DYNC1I1, CRTC1, GFRA2, SLC9B1, BTN2A1, RNF170, SLC47A2,
ARHGAP22, MIR1914, B3GNT1, GALNT17, CAPG, POPDC1-AS1, PLAGL1, CLTCL1, ARMH4, ERN1, IZUMO1, CWH43, PPIE, GCK, HSPA4L, PRKCD, FNDC5, SLC4A3, EML4, PRRX2, ARFIP2, HNRNPL, METTL23, PGM1, LINC00473,
ALYREF, PIEZO2, MTUS1, CYBRD1, MED10, MED26, HHIPL2, HS3ST2, POLR1H, TMEM9, PHOX2A, WDR33, LOC100505658, SPO11, MIR377, ODF2, PIP4P1, FA2H, TTLL11, PAFAH2, UBE2J1, BBOF1, POLG, DNAH11, SNORD62A,
SEH1L, VEGFC, BOLL, PTPN3, MCMBP, SRSF12, SSH1, MIR521-2, GXYLT1, IRAK3, CD19, RPRML, JDP2, RAB5IF, MFSD2B, NPPB, MED31, MBLAC1, REEP3, PRKCB, FRG1, DPH1, TMX3, KLHL35, LOC93432,
NABP1, GTPBP4, KCTD20, FSIP2, TRIM32, KIAA0825, SLC8B1, RAI1, HNRNPUL2-BSCL2, SFXN4, SLFN5, LPIN3, FAM50A, SH2D3C, ANKRD40CL, MEIOB, HJURP, PACS1, ETV7, PDE7A, CCDC80, TXLNB, ABR, C3orf80, FGF4,
SNX17, SPMAP1, PKD2L1, NEUROG2, MTMR7, ABHD12B, ZDHHC1, TMED8, ALS2CL, ENDOV, ZC3H18, ZNF232, OSBP2, TMEM132E, KLHL22, SNORA84, MT1X, DEPDC5, AKR7L, CLK2, FADS3, SUPT16H, ELF5, NEMP2, LOC100507634,
SIGLEC8, MIR29A, SLC6A20, NKAIN3, DDX24, DEF6, BTF3, PGD, MGAT1, GBP4, MYCBPAP, RAB3B, ACAD9, ABHD2, GUCY1B2, CCDC86, SLC1A5, NRXN3, BTBD19, CCDC89, NID1, SPG21, HECW1, FGF19, ABCC11,
CACNA1D, TMEM221, UBP1, CD8A, TSPAN14, PRR23C, ITGA4, DMWD, USP22, TBC1D20, INTS3, GIGYF2, KCNE5, TYSND1, GBX1, NUDT16, CRPPA, SCUBE3, LHCGR, TMT1B, GCSAML, PPP2R5C, PCGF5, SH3BP2, SLTM,
IRAG1-AS1, RPUSD3, MTARC1, MIR4460, UPB1, LOC284837, SEC31B, MACROH2A1, PCYOX1L, TFAP2E, PCGF6, FAM151A, CER1, REDIC1, LLGL2, LRRC55, CDCA8, OR9G9, LRRTM2, RAMP2, PRLR, FAM234A, DTNB, PEX11B, NOL7,
RXRG, ITGA2B, NTMT2, SIPA1L3, ADH1B, ASCL1, PDE4B, MIR4727, RFTN1, MARCKSL1, AARSD1, RFX6, SYT13, HMGA2, RGS10, CD4, HERPUD1, MT2A, LY6D, CTSO, MFAP2, PHLPP1, FAM171A1, LOC284080, HAUS2,
ARPC5, IGSF21, PPT1, TOR3A, SCT, LZTFL1, BATF, CDYL2, LOC100132891, TBC1D14, TMPRSS5, PTPMT1, VGLL2, CHRNA1, LGALS12, GPR161, PRTFDC1, UNC45B, IRF1, TROAP, PHETA1, SNORA74A, ISM2, TOMM5, MPC1,
FBXO22, TUBB2B, BCDIN3D, PSAPL1, C16orf46, RLN3, MIR4696, ACOT4, DENND2D, LOC648987, TMEM179B, GFPT2, HAPLN2, SLC44A2, AZGP1, BEND3, LOC389033, AKR7A2P1, ATP2A3, APLP2, BNC1, LOC647323, PPP1R3B, AEBP1, LOC100271832,
NENF, C10orf53, POLL, CCN2, PIK3AP1, MYLIP, ABCC10, ANKRD34C, IER5L, PRCD, CNOT6L, NSD3, GPR26, GSS, NDUFB2, SEC14L2, ADRA2B, CCNA1, ADO, SAMD10, ATP13A2, SLC41A3, KLHL33, PLEKHG5, DAGLA,
CDCP2, ZNF470, PACRGL, ST6GAL2, SYK, SELENOS, GOLGA7B, SYTL1, PANK1, LGR5, CLIP4, ZC3H12D, SCOC, SPACA4, MAB21L2, ZNF419, MIR3664, KANK1, CEP170B, ZNHIT3, KCTD12, SNHG6, WDSUB1, PRKCH, ENTPD6,
TMEM135, GABPB2, C10orf88, BRINP3, PLBD1, GGT5, CC2D1A, MIR548J, PDE12, EFCAB12, MAEL, TTC39A, ITGA8, SUN5, APOBEC3B, MAP3K3, KCNG2, PDCD5, FRMD3, RAET1G, CHRDL2, MARVELD1, ZNF26, SULT1C4, TCP11,
ATP6V1C2, ZFAT, HGF, SLC66A1LP, EMILIN2, MEGF8, CHST9, ARHGEF28, TRIM6, MACF1, SARAF, CS, ZNF195, FGF23, EBI3, ST6GALNAC4, SERP2, MIR499B, NMRAL2P, NPAS1, COMMD3-BMI1, CFAP69, CYTH1, SLC7A7, POPDC3,
WWC2, RBMS3, LINC00494, GOLT1A, RBM43, ADM5, TNFRSF13B, IGF1, KLF17, TMEM64, CHRNA4, TMEM243, SERPINA5, ZNF396, MIR574, ARIH2, VAPA, GLS, CYFIP1, UROD, PKN1, COX15, VIPR1, TM6SF1, UFD1,
KCNQ5, HAUS5, CHST4, TIGD1, ZMYND19, FBXL18, LIPT2, AMPD3, PTPN1, GNAS-AS1, EIF4EBP3, ABLIM3, RNASEL, MIR100HG, ZNF37BP, CDKN1B, SNAP29, SLC10A7, RHOJ, DNAH10, LINC00588, SEPTIN9, LOC100240735, LDLRAD4, CMKLR2,
FABP5, ZNF37A, RPS6KL1, DOK5, C2CD2L, NPM2, PXDNL, PRICKLE2, FAIM, CALB1, ADCY3, ISG20, TBL3, HERPUD2, SV2C, COLQ, ATP6V0CP3, SEC63, TTC7B, SFTA3, ABCC5, SLC11A1, ZKSCAN7, PRDM11, BRICD5,
MLXIP, ENOPH1, SLC7A1, ISCA1, DOK2, ZNF101, SOAT1, ESX1, NLK, PLEKHH2, TRIM15, NAT16, NCAM2, SREK1, NPHS2, NRF1, FES, GOLGA7, CA12, CHP2, MIR503, HSPB2, STK38, DIS3L2, PDE4DIP,
DENND10, HSPB8, EOMES, BICC1, ARHGEF3, GRIP1, SLC34A2, CLEC16A, TRPC7, HSPE1-MOB4, CLXN, S100P, ASTL, ULBP2, CARTPT, SV2B, TPGS2, RCAN3AS, ST8SIA6, SLC9C1, NUP214, SPIRE1, SLCO2A1, ITGA3, CD38,
TCP1, SGMS2, SNORD36B, RPSA, CCDC25, NFATC2, TBC1D13, GDF6, GNA13, CRYBA2, ERGIC1, SCUBE1, QRICH2, WIF1, PDIK1L, TMEM192, FAXDC2, YAF2, ABCA3, DYRK3, CPN2, FAM114A1, ARRB2, ANKRD16, MIR4708,
HOMER3, LPP, GALNT4, IGSF22, HLA-L, PPP1R14C, LOC100128531, TERF1, RNF32, JUND, NTN1, CCN4, C9, DNAJC22, ANXA2, RBM4, KCNRG, OCSTAMP, ABCA17P, CDC25A, C9orf78, SCNN1B, PMAIP1, DGKE, GPC2,
RYR3, NKAIN2, BTBD6, SLC47A1, RING1, MAP3K5, PRR16, SRM, LNPEP, PHLDA1, TULP2, PIK3R1, LELP1, LRP11, STMP1, TJAP1, SMURF2, HOXD8, PCDH18, SEC22B, QRFPR, NKIRAS2, C6orf141, BOC, CRELD1,
MIR320B2, NUDT19, IGFBP6, SLC25A48, TNFRSF11A, TUFM, DSCAM, MPP4, PRRT1, DCBLD1, HPS3, RHOBTB1, PDE1C, HERC5, SLC39A6, TMEM237, BLMH, ATIC, KCNB2, DIP2A, RFPL3, PALM2AKAP2, MIR9-2, SLC5A1, ZBTB17,
CDKN2B-AS1, GPHA2, STARD9, TARDBP, CALHM1, MARCHF10, FABP7, MYH2, STXBP2, SPNS1, NR4A1, MGC72080, C1QTNF1, C9orf153, CDC45, ARHGAP31, GAL3ST1, FBXW4, TTLL13, COA5, KIF21A, SPDYC, LUZP2, THPO, KCNV1,
THUMPD3, FGR, ADAMTS8, APLNR, ARIH1, PRR14, TMEM74B, CGRRF1, PLCL1, RAPGEF5, WDR31, SCMH1, C5orf63, ARL6IP4, CLDN1, ACP1, GPM6B, MVB12B, FAM149A, PPP2R2C, SNCAIP, FGF6, PHF7, AUP1, PIGZ,
KLHDC8A, MTERF2, ADORA2A, PAQR9, GGACT, AP5Z1, CAMK2N1, GLCCI1, TFR2, KAT2A, L3MBTL4, NAA16, FLJ36777, PITHD1, ARL1, ADIG, SUPT7L, KCNK9, LRFN2, PAH, GLP1R, SUMF2, MIR10B, GGCT, ELOVL2,
UBE2Z, BTBD9, MASP1, BTBD1, COL25A1, CPEB2, PNMA8A, TMEM272, LINC00696, KCNA2, TULP3, LOC338963, USP24, P2RX5-TAX1BP3, C1orf94, ACSM6, NR3C1, RAB5C, LINC00612, AP1S3, MKRN1, SCN3B, WWC2-AS2, KASH5, ZNF770,
SNORD38A, DANCR, OR9G1, B3GALT5, DVL3, MYLK3, MXD1, STX12, PFN2, TRMT10B, CHST1, EHD2, NAB1, RTN4RL2, RGMA, AK3, FAM162B, PLCB2, GRAMD1A, ABI3, NOP14, SCIN, CEL, KEL, EZH2,
ZNF252P, IFI27, TSC1, NOL3, ALPP, ZNF71, POM121L2, HERC4, ZMYND15, VRK1, GAS2L3, MIR145, HLA-DPB2, OVOL2, CTNND2, NEU2, LCTL, ZNF804B, SYT14, MIR2116, SLC25A17, SLMAP, PRDM1, SNX10, POLRMT,
RHBDF1, SRSF2, EFNB2, RTN4RL1, DPP8, FAM217B, TMEM151B, MDGA2, CYP27A1, MIR323A, SSTR4, DUSP29, SLC46A2, PLEKHM3, GAPDH, SNRNP200, CEMIP, MTCH2, NHLH1, CAPN3, ZNF639, ABHD1, HAAO, TUBGCP3, MIR2682,
TMC6, TMEM54, CCDC127, GLI2, REM1, H3-4, FBRS, ROBO3, MARK1, CLMP, SCRIB, PDE11A, DCTD, FZD7, TMEM230, SFSWAP, MTARC2, OPTN, PAQR3, RAD52, SYBU, CNPPD1, MAP6, GUCY1A2, NINJ2,
PRH1-PRR4, UAP1, SOD3, SRGAP3, STAC, NEFM, PHPT1, SETD7, CRTC3, ZFP28, TCP11L2, FOXA1, CKAP4, PPM1E, RPS7, SRRM4, FAM184B, BSPRY, PLXDC2, GAR1, VAV2, CPNE1, HS1BP3, ARFGEF3, CHLSN,
TTC21B, THUMPD1, NEURL4, CD24, SPECC1, TOGARAM2, FTCDNL1, CEP63, TAPBPL, PDE4C, SVEP1, LOC284933, CYS1, IGFBP5, SHISA7, RNF144B, PRM1, MIR1182, MOV10, SDHAP3, OXSR1, MGC2889, MUC12, CBX3, CGNL1,
AURKC, PDYN, PDE8B, ESRP1, RALBP1, ANLN, MIR431, GTPBP2, BATF3, LOC100289495, EPB41L1, LGALS4, MCHR2, LRRC8C, PTGDR, DMRT1, TP73, PLCB1, TSGA10, DIPK1B, CASC3, CX3CR1, NPTN, MACROD1, ARL4C,
SCD5, PDGFRL, URB1, RSPRY1, OSMR, FIGNL2, LOC286190, HTR5A, MIR4715, KCNIP4, ZNF584, TPRN, ATOSB, MIR96, NDUFAF6, GIPC2, SETDB2, SYNE4, VAV3, GPR139, PARP14, ADGRG6, MIR194-2, PTPRR, ADARB2-AS1,
FLYWCH2, EZR, MNMIP1, MIR199A2, ZNF783, MTHFD1, PRICKLE1, ACTN2, JAKMIP3, ADM, ZER1, FBXL17, ADAMTS16, CRYGB, F10, PRSS55, BATF2, HCG25, PRORSD1P, GRK3, SLC22A4, DCTN3, DLGAP1, GBA2, MAN2B2,
RORA, FBH1, MORN2, ACVR1C, LVRN, SLFN11, EXOC7, SERHL2, RPH3AL, EYA4, ANGEL2, KCTD5, CEACAM19, CCNE2, TLE5, PSMA1, C7orf33, MANBA, NIP7, DUS2, CCL22, NLRP1, BRME1, LINC00469, CYP1B1,
MSLNL, ATP11A, ASXL1, C10orf95, NRG1, ARHGEF17, BAALC, NPY2R, RUSC2, WDR26, SRPK3, STON1-GTF2A1L, MGC12916, GPD1L, ZNF346, PRELID3B, MARCHF3, GPR151, CES2, GJB6, ARMCX4, ZFP41, PRKAR2A, ZFPM2, LOC392232,
EML5, EXOC2, ZNF875, SCARA3, ANKEF1, SRGAP1, MOB4, ACCS, C5orf47, MMP19, ZNF32, LRRC57, C1S, HARS2, SPRYD7, GARIN2, STAT4, CHCHD1, CLN5, TICAM2, GNAS, LOC644838, EPB41L4A, POPDC1, SLC44A3,
TRAM1, AKR1E2, TYROBP, SLC6A18, KCND2, CERCAM, FAM181B, RAB3GAP2, PLOD1, RTP4, C10orf105, F3, LOC100294362, VRK2, LRR1, MIR4746, EHD4, UPK3B, SLC39A13, PARP16, HMCES, MAX, ZBTB8B, CHST6, PPP1R17,
GPC6, AMH, ARSI, PHC1, ANKRD30B, MIR29B1, COL24A1, LPIN1, SIGLEC7, AADACL3, SPDYA, EPB41L4A-AS1, RNF138, CAPN6, IKBKB, ARHGAP18, TECPR1, NDUFV3, NUCLEOLIN, NXPE3, STIM1, ACY1, ITGAD, LYPD5, FLCN,
SCNN1G, RIBC2, ALKAL2, STX17, ENTHD1, SPACA1, MYO1F, TBX10, PAIP2, RAX, HRH2, MIR152, ADRB2, SNORA71E, COL5A3, FUBP3, CDH18, EDN3, TGM3, RAB6A, LYPD6B, AKAP7, GIMAP8, POP1, RNF141,
FOXI2, TMEM176A, TGM6, MIR192, TFDP1, CDCA7L, TRIM29, FIGNL1, SYT9, PPP3CC, ZSCAN25, LGALS8-AS1, CPSF3, NFRKB, SPPL3, LAD1, FOLR1, ATP2A1, ST8SIA3, KLHL1, TBX1, RASL11B, PC, LOC728743, TXNDC12,
PLPP5, ATP5MK, TPD52, ZMYND12, GLIS3, MINDY3, TM9SF1, TRIM54, RPL22L1, CD46, ZNF786, JKAMP, ITGB1, SFT2D2, EID3, INVS, P2RY11, BDH1, GATA3, APBB1, ITGB8, EMID1, CREM, KANSL3, GJA3,
NFU1, KRT79, PPM1G, METTL17, MIR208A, LOC286189, PRSS3, DIS3L, ALDH1L2, CIAO3, CHPT1, LINC00472, ERC2-IT1, FASN, FEM1B, ODAD1, LOC644554, PHF24, IL17RE, ID4, RNF175, NECAB1, H3C2, ALDH5A1, ADRB1,
CREG2, ZNRF3, HACD1, PLCB3, MRPL37, ZDHHC7, PSD, PAK5, CGAS, RFC1, PCDHB8, CACNA1E, ERMP1, LOC339874, SHC4, RNF103, P2RX7, CWC25, LOC440461, ARHGEF38, GNPNAT1, MIR193A, ZNF750, SHISAL2B, DPP4,
GLTP, DYNLL2, TOB2P1, SYPL1, UHRF2, KYAT3, ALDH1A2, NFKBIZ, CASD1, SRXN1, CEACAM8, PYGO2, PPP1R3D, FSD1L, CDH6, ADCY4, C10orf71, TCF24, RUNDC3B, PLEKHA2, GMPPB, SAMD4A, IGLON5, ENTPD7, NOP9,
GABRG2, SHOX2, GLDN, CLEC6A, LOC200726, SLC18A2, LIMCH1, DIRAS3, PHYHIPL, ZNF816, CPVL, PHAX, LYPD6, ZNF394, ENOX1, ADPGK, WARS1, ABHD6, FHAD1, DSTYK, NRG2, KCNQ4, HDHD5-AS1, IL2RB, KCNA5,
STN1, RBP4, PDCD11, RASGRF2, UBE2QL1, CSPP1, PON3, GPR137C, ERLN, PSMC3, KRTAP17-1, ZNF599, ZNF491, SLC15A1, DHX57, ANO7, LINC02902, PABPC4L, ZNF22, NHP2, PARD3B, CLDN7, ESD, SLC9A2, HCRTR1,
SMPD1, SYNC, ASNS, LOC100506368, FGF10, LOC100506472, LINC00229, UTS2B, AFG2B, TMEM65, USP20, DOC2B, ZFAND2B, MADD, NUTF2, TMEM42, TOMM40L, KLK7, DOCK2, SH3BGR, WDR7, TSSK1B, KL, PPARGC1B, PITPNB,
DSE, MIR3656, ME1, D2HGDH, SLC45A2, HTR1E, CLGN, TCF23, STARD8, STAP2, HSPE1, LINC00028, RIPOR2, SLIT2, SLC25A12, CNGB1, MIR26A2, CEP19, CHAF1B, NFAM1, SIK2, DRC5, KIAA1217, LRRC34, ACTR5,
GOLGA8B, FAHD2A, SNORA61, PLPP4, CCDC124, ATXN7L1, REV3L, CASC2, NTF3, TARBP1, FRMPD2, ZNF454, NOX5, GSR, LOC729506, SH3RF1, RAET1K, FAM177B, PXK, PURB, MIR4306, SMC5, KIF13B, SRD5A2, FBLN2,
DEGS2, CNEP1R1, BTBD7, ATOH7, GREM1, RAPSN, VDAC3, BRD1, LINC00511, PSMD5, HSD17B14, FYB2, MIR4318, LAMA3, FAM24B-CUZD1, DAW1, CPQ, FOXB2, SLC15A3, GUSBP5, TTLL2, UPK2, VKORC1, COX8C, NKX2-8,
PROP1, CCDC122, MIR4426, NDUFV1, LOC151174, GET1, FBXO32, ERCC6, OXGR1, PRMT9, APOBEC3C, TRPV6, SMOC2, RIC3, TRAF3IP2, KRIT1, ODAPH, SGPP2, MMP15, MT1M, PLCE1, LYRM9, IL20RB, ZBTB34, PLEKHA3,
THBS1, USP13, RNASET2, DOCK5, MIR125A, VWA5B2, BLOC1S2, LHFPL3, RBMXL1, WFDC10A, CCKAR, TRIM45, PROK2, PASK, DPYSL5, C2orf81, RSPH1, CCL25, DYNLRB1, MIR23AHG, SMAGP, IL6, GH2, ZNF276, MIR24-2,
MIR3158-1, P2RX6, DSP, SH3GL2, DYNLT5, FLJ36000, KRTAP12-1, LIN28A, SULF2, ELOA, MTMR14, HDLBP, PLEKHA8, ZNF800, SPACA6, MED11, RNF32-DT, C1orf87, CIMIP2B, ZNF536, CRIPTO, NTAN1, RIDA, CYB5R5, SSC4D,
FDX2, ULK2, GALNT3, CDR2, GRP, LRRC23, KRTAP5-11, SCARA5, ANKK1, FNDC1, MAN1C1, CASP3, CD47, NR1D1, TSSK6, HDHD2, PPARD, UNQ6494, PCNX1, FRMD4A, SLC30A4, MAGOH, ITPR2, GFI1B, GALNT5,
ASRGL1, AMZ2P1, ATF6B, YAP1, TGFBRAP1, LRRN4CL, PALB2, MIR3158-2, TRPC4AP, WDR55, EBF2, TNFRSF25, LGALSL, HECTD4, CYTH3, JMJD6, FOXD2, ANAPC11, TMEM170B, ZNF529, DDX60, G0S2, CALCA, LOC100505715, MFSD1,
BEAN1, RGCC, RGP1, CCKBR, ACBD3, PNMA2, CCN3, UTP3, MIR659, PEAK3, CNTN2, HAGH, ZBTB11, TMEM168, CERS6, TRMT61A, CHST5, FOXE1, MAD2L1BP, GNAL, FETUB, LINC00112, ADAMTS3, SLC2A13, THAP7,
COMMD10, FOXQ1, CTNNAL1, ACAT1, SLC22A13, A2ML1, TRPA1, VWDE, CRYL1, PHYH, IFT22, NIPSNAP1, SIX3, MYBL1, XTBD1, ADAMTS19, PRRC1, ASXL2, ODC1, CARINH, ENTPD5, VSTM5, NXN, IL23A, KCNA4,
DUSP18, ARSL, TMEM9B, H4C4, FMN1, UBE2N, GJC3, PDSS2, GALNT13, THAP12, USP38, SLC60A1, BTBD17, PDCD2, NAA30, ENTPD3, FZD9, ADAT1, ALOX15P1, BCL2L11, ERP44, ZSCAN29, URGCP, GFER, RAD51,
ZNF217, TM7SF2, NAA40, PLPPR5, TMED4, KIFBP, PCP4, MIR4526, MRGPRX1, SPOCK2, UNC50, NAE1, PDZRN4, CTCFL, FAM241A, NKX2-6, SIRT5, EBF3, AKR7A3, PALMD, PPP1CB, C17orf100, AGO4, ZNF619, ITPK1,
DZIP1L, MKRN7P, PSMA8, THEM6, TDRD1, HCAR1, MEAF6, ZNF629, APOL6, RNF19B, RAB34, ATP9A, FAM110C, GABBR2, LOC285768, MIR4764, SNRPC, KLK8, IKZF4, ACTG2, SLC7A6OS, SWAP70, KRTAP10-10, HSPA4, WASH2P,
ARMC2, MRPL55, SPAG5-AS1, SPEF2, TTC13, COG8, ARL6IP1, GH1, ZNF382, PCK1, CACNB4, GRK4, MPRIP, SSTR5, LRRC4, HK3, ZNF280D, NEDD9, ZNF234, CX3CL1, METTL22, GAS7, CDHR3, STX11, DNAJB2,
NLE1, FBL, CCDC102B, TMEM131, NXPH2, PGAP4, PDZK1, PALS2, DUOXA1, WFIKKN2, VDR, ZBTB40, RELN, TP53BP1, CIART, EYA2, DNER, CD59, DELE1, ABCG2, ADAP2, GAREM2, ZNF44, ADCK1, FAM47E-STBD1,
WNT9B, SUSD6, ISG20L2, MIR26A1, KCNQ3, SOX1, ELP2, MFSD6, PRSS12, SNORD110, TOX, XPR1, DAO, DRD5, SLC6A4, LOC728392, SPHKAP, CAVIN3, PRKRIP1, PDF, CYTL1, TTC28, TMEM154, ELOVL7, SLC2A8,
LEFTY1, TINF2, AMZ2, CDH5, IDH3B, VWA3A, MIR522, KLF3, FUCA1, FAM221B, CALCOCO2, IMMP2L, DUOXA2, RAB32, KAT6A, KPNA1, JUP, SHROOM3, GAREM1, WFDC2, KDELR3, CCDC78, C18orf63, SNORD62B, ZPBP,
CFAP53, ICAM5, DAAM2, RNF187, CPXM2, ARHGAP12, PPIB, ZMAT3, SHFL, CLIC6, TBR1, KCNJ3, RPL22, NANS, MIR4792, GALNTL6, GPR150, SYNCRIP, MAST2, MANSC1, PHF20, NETO2, ZNF264, IL17REL, RELA,
CASR, ZFP14, UQCC3, ITGAX, CYP24A1, LAP3, LOC81691, SARS1, MYOM3, GFRA3, ETV1, CD300LG, INSIG1, ESRRG, PPP1R42, NAT9, NDUFA11, SPSB4, MIR4720, DENND1B, FAM24B, MIR181B2, FAM135B, PLAAT5, SHOX,
M1AP, SLC26A4, DAZAP2, TMEM130, EFNA5, ESR2, MTNR1B, DNAAF2, APBB1IP, FABP6, ARHGEF4, CTXN3, FMO6P, PAG1, AKAP11, MIR601, DGKG, IRGQ, CHIT1, PIGV, GTF2E2, CPNE9, RBM12, P2RX5, USP48,
IL1A, CHI3L1, DUSP15, COLEC12, PNPO, ELMOD3, FOXC2, GTF2F1, DENND10P1, TRDN, SLC6A19, TIGD7, RCAN3, IGSF11, NRIP3, BAP1, BCO1, ZNF365, MIR4476, RUSF1, LRRC8E, SEMA6D, TMEM127, SNX9, ZNF890P,
PDE6D, MIR3165, DBF4B, KRTCAP3, HSPA12A, TMEM41B, COL15A1, TMEM33, CR1, PSORS1C2, DLG5, SULT2B1, INSYN2A, ENO4, AMIGO1, ARPIN-AP3S2, ICAM3, IGFBP7, COL21A1, BLVRB, MATN2, GPAT3, PTGDS, GBX2, COL20A1,
CBX1, GFRA1, FBXO7, LOC400548, TNK2, PPM1H, PRSS22, EIF5A2, IRF8, CDIN1, ACP6, TAOK3, EIF5A, MAT1A, AHCYL1, MYL7, PLA2G4C, CFAP119, HECTD2, GPR75-ASB3, MYO3B, HLTF, C2CD5, LY75-CD302, TMEM158,
ZNF622, CFAP92, TCP11L1, BRINP2, LONRF3, TDRD9, PTK7, PVR, GABRA5, BCAT1, ASAP1, NECTIN4, TEX2, CALY, CCDC87, SPMIP3, TSPYL3, MAP2, ROR2, PCSK6, GARS1, TTLL3, DLEU7, RASGRP1, TOP6BL,
TTC28-AS1, SPESP1, VENTX, CELA1, NT5M, CDK5RAP3, ZNF774, FAHD1, USP19, MRI1, C16orf82, TBC1D9, APOBEC3F, PXMP4, GSC, CFAP73, RETSAT, WNT2, RASGRP4, NETO1, AGFG1, NT5C2, MTG2, ZNF721, LY6G6C,
RETREG1, MIR4449, SLC27A1, MAP7D2, DENND5B, LFNG, B3GNT4, FAM50B, AADAT, SPATA24, GPR35, NUDT17, LPL, DRAXIN, RBBP6, MIR346, PPP3CB, DNMT3A, B3GLCT, TSHR, DPYSL2, PSD4, SLC38A5, MAMLD1, CSNK1G2-AS1,
SNX32, SRSF10, CCNI2, WIPF3, BORCS6, PDX1, RHBDD1, LRRC52, DRC7, TWNK, GNG12, ADRA1A, LIMA1, C1RL, GMFG, VMO1, SUSD5, PDE3B, ADARB2, ROPN1L, KCNN4, PRICKLE3, RANBP9, CADM3, SNRK,
TRIM52, IDS, TMEM190, CDH15, MYO5A, CITED4, HNRNPU, DDHD2, COL13A1, KLKB1, TMEM8B, LRRC8C-DT, SYT2, HOOK3, TMEM131L, GNG3, TBC1D1, DLK2, ARHGEF37, FBXO40, STX4, MIR4780, FDFT1, ELL, ISX,
LOC100272217, FXYD1, TMEM53, MTCL1, TSPAN33, SHISA2, URB1-DT, SLC29A3, SH3BP5L, IL4I1, MGAT4A, TSPAN15, SFTPD, PPM1L, LSM10, CHRND, CCDC172, ADAD2, DPY19L2P2, ANKRD11, ATP8B1, CHST14, FITM2, DAPL1, THRB,
ATOX1, KCNK3, INSM1, RRM2B, PHAF1, RASSF1, SLF1, LOC100507156, USP43, IQGAP3, SP8, TNRC6B, OSBPL7, CHEK1, RAP2B, HOXD12, TTLL9, ROBO4, MPZL1, LINC03042, ZNF606, SYTL3, PLAAT4, ZDHHC5, POLR2M,
DNM3OS, CD6, ZNF433, FBXO17, ZBTB39, PTGR1, STRBP, MOGAT1, ATP6V0A4, DRC1, DGCR6, FRG1BP, ANAPC16, GOLGA1, TRAF3IP2-AS1, MAP1LC3A, ERLIN1, MIR486-1, TENT4B, LRRC1, C2CD4B, TDRD7, ATG16L2, ZNF236, HSPA2,
LOC284798, RANBP3, BMP8B, CCDC134, PRKD1, SHISAL2A, ANKRD13A, CCDC93, OXTR, CLDN4, KRT23, HLCS, EPHX4, NIM1K, SCNN1A, TAC1, PNMT, WDFY2, ANKIB1, GPR68, TNFSF15, MPZL2, NMT2, APOL4, ADAMTSL1,
GMPR2, DOC2GP, ASL, VGLL3, MFAP3L, TRAPPC11, EMC4, CPLX2, C8orf74, MIAT, NNAT, PIWIL2, USHBP1, GMEB2, MIR4665, TNC, LOC100506023, UBE2L6, LYST, TMEM213, ZNF324B, ESM1, SYTL2, DCAF10, LOC113230,
SMPD4, ACER3, SCARB2, CAST, EXO5, CLMN, CLCN7, TIMM13, CTU1, SLC35D3, KCNMB2, TBX3, MEOX2, DES, DLGAP2, WTIP, ALOX12B, MATCAP2, MYL12B, PLCG2, GNPDA1, ARGFXP2, CENPN, LIPA, C1QBP,
C12orf56, AP1B1P1, SORBS3, IFIT1, GAB1, GTF2F2, CRACR2A, TM2D3, APBA1, DIPK2A, DAND5, LINC02716, BMPR1A, HS3ST3A1, MYO1E, H3-3A, NELL1, SMAP2, ARHGAP21, SKP1, CNMD, B3GNT5, MIR3677, LRRC15, CTSB,
PRMT7, GAS2L2, LINC00244, MAGI2-AS3, PHF1, TANC1, OLFML1, ARMS2, SLC4A4, ELOC, AFAP1, DPY19L2P4, RNF2, PLA2G4E, GCM2, MIR4417, ZNF672, TMEM253, S100A13, FNBP1, LTBP1, ADAMTS20, PPP6C, NINL, H3P6,
PHC3, GABRB2, RREB1, RAMP1, KIF18B, IFIH1, SLC25A31, PFDN2, TCL1A, C1orf74, COL8A2, TSTD1, MIR146A, PICK1, RAB21, TCIM, CFAP276, SOD2, PIGP, RGS7BP, IL1RAP, MYZAP, HTR7, CD58, VDAC2,
CDK13, SLC6A1, ZNF74, DUOX2, LRPPRC, HECTD1, GMFB, RGL1, FZD5, PF4, CA11, DDX11L2, CNTNAP5, PCSK9, KCNJ1, MGLL, CACNB3, XRCC1, MOGAT2, CD82, SLC22A31, NIT1, STAT3, AMN1, KRT76,
USP10, TNFSF10, PSAT1, LY75, COLGALT1, RBM44, HILPDA, B4GALT1, COBLL1, CTTN, CIMAP1D, TMEM263, CTR9, ZMYM1, LOC100129361, SSBP3, CPOX, EPHA10, PRELID3A, ZNF653, LOC100499489, PTPRN, ASB1, PLXNC1, TEKTL1,
GPT2, DSG2, SQOR, MIR206, SLC35G2, ARSD, CEP76, OPRK1, FIS1, MFAP1, LSMEM2, ANK1
